Organism: Homo sapiens
Source: DisGeNET, curated associations
Class: Disease or Syndrome

Associated genes (5):
- PPT1 (palmitoyl-protein thioesterase 1): score 0.60; GENOMICS_ENGLAND; 0 papers
- TPP1 (tripeptidyl peptidase 1): score 0.33; CTD; 2 papers
- CLN6 (CLN6 transmembrane ER protein): score 0.31; CTD; 1 papers
- CLN3 (CLN3 lysosomal/endosomal transmembrane protein, battenin): score 0.30; CTD; 0 papers
- ATP13A2 (ATPase cation transporting 13A2): score 0.30; CTD; 2 papers

Disease: Infantile neuronal ceroid lipofuscinosis
UMLS: C0268281
